PRM1 (Homo sapiens): relations recorded in MSigDB transcription factor motif sets

PRM1 has its expression controlled by AR; MEIS1; SOX9; SRF; TCF3; YY1.